Organism: Homo sapiens
Source: Gene Ontology annotations
Aspect: biological process
Evidence codes: IDA direct assay

Genes annotated directly (1):
- CORO2B (coronin 2B): acts upstream of or within, IDA PMID:29162887

Further genes annotated to more specific terms (113):
ABCC8, ADRA2A, ADRA2C, ADTRP, ALDH7A1, ANXA13, APOD, APOE, BARD1, BMP8A, CABP1, CCN3, CD200, CD36, CHGA, CHP1, CSK, CYP51A1, DDI2, DERL2, DERL3, DMTN, DPH3, DRD2, DRD3,
DRD4, EPHA5, ERLEC1, ERP29, F2R, FAM3D, FAM76B, FERMT1, FOXO1, FRMD4A, GDI1, GNAO1, GNAZ, HADH, HMGCR, IDH2, IL12A, IL12B, IL1B, INHBB, INPP5K, INS, IRS1, ITGB1BP1, JAGN1,
KCNB1, KCNE1, KCNJ11, KLF7, LYPLA1, LYPLAL1, MDFIC, MIDN, MIR128-1, MIR146A, MIR148A, MIR199A1, MIR19A, MIR19B1, MIR29B1, MIR30C1, MIR766, MIR93, MTNR1B, NFKBIA, NMU, NPFF, NR1H3, OPRM1, OS9,
PARK7, PDE1C, PDE8B, PIM3, PKDCC, PPM1F, PRKN, PSMD9, RAB11FIP1, RAB11FIP3, RAB11FIP5, RAB23, RANGAP1, REST, RHBDF1, RHBDF2, RSAD2, SERGEF, SIRT4, SIRT6, SNX12, SNX3, SP100, SRRM3, SUFU,
SUMO1, SVIP, SYT4, TERF1, UBAC2, UBE2G2, UBE2J1, UCP2, UFM1, USP17L2, YOD1, YWHAB, YWHAE

GO term: negative regulation of establishment of protein localization
Any process that stops, prevents or reduces the frequency, rate or extent of establishment of protein localization.
Identifier: GO:1904950
Synonyms: down regulation of establishment of protein localisation; down regulation of establishment of protein localization; down regulation of protein positioning; down regulation of protein recruitment; down-regulation of establishment of protein localisation; down-regulation of establishment of protein localization
Parent terms: is a negative regulation of biological process; is a regulation of establishment of protein localization
Regulates: negatively regulates establishment of protein localization
Child terms with annotated genes: negative regulation of protein transport (106); negative regulation of protein targeting to membrane (6); negative regulation of establishment of protein localization to telomere (1)
